# NONHSAG040848

Organism: Homo sapiens
Source: miEAA, NPInter mature

microRNAs (3):
hsa-miR-181b-3p hsa-miR-23a-3p hsa-miR-4262
